Set: hydroxyurea
Species: Homo sapiens
Database: Harmonizome dataset GeneRIF Biological Term Annotations
Set type: biological term
Association: gene-biological term associations from literature-supported statements describing functions of genes
Measurement: association by literature curation

Genes (18):
EIF5A, EPO, MCL1, SLCO1B3, ATR, UGT1A1, MYCN, HBFQTL4, CREB1, HBG1, GPX1, BLM, JAK2, MAPK1, MAPK3, ABL1, KLF10, THBS1
